Organism: Mus musculus
Source: Gene Ontology annotations
Aspect: biological process
Evidence codes: IEA electronic annotation; ISO sequence orthology

Genes annotated directly (1):
- Adamts12 (ADAM metallopeptidase with thrombospondin type 1 motif 12): involved in, IEA; ISO

GO term: negative regulation of hepatocyte growth factor receptor signaling pathway
Any process that stops, prevents or reduces the frequency, rate or extent of hepatocyte growth factor receptor signaling pathway.
Identifier: GO:1902203
Synonyms: down regulation of hepatocyte growth factor receptor signaling pathway; down regulation of HGF receptor signaling pathway; down regulation of HGF receptor signalling pathway; down-regulation of hepatocyte growth factor receptor signaling pathway; down-regulation of HGF receptor signaling pathway; down-regulation of HGF receptor signalling pathway
Parent terms: is a negative regulation of signal transduction; is a regulation of hepatocyte growth factor receptor signaling pathway
Regulates: negatively regulates hepatocyte growth factor receptor signaling pathway
